Gene list: PMC4496176-oncotarget-06-8687-s003.xls-prostate Down-Regulated-00740 Riboflavin Metabolism 30
Species: Homo sapiens
Database: Enrichr library Rummagene signatures
Study: PMC4496176
Set type: gene sets mined from supplementary tables of open-access papers
Resource: https://rummagene.com/

Labelled down (15):
AIRE CEBPZ EGR2 EGR4 ETV4 FOXP3 HES1 HSF1 JUN LHX3 PAX9 POU3F2 RFX1 SOX5 ZNF143
